microRNA: mmu-miR-683
Species: Mus musculus
Database: DIANA-TarBase v9

Targets supported by HITS-CLIP (1):
- Zmiz1 (zinc finger, MIZ-type containing 1)
